alpha-beta T cell receptor complex
Bos taurus, Gene Ontology annotations

A T cell receptor complex in which the TCR heterodimer comprises alpha and beta chains, associated with the CD3 complex; recognizes a complex consisting of an antigen-derived peptide bound to a class I or class II MHC protein.

Identifier: GO:0042105
Synonyms: alpha-beta T lymphocyte receptor complex; alpha-beta T-cell receptor complex; alpha-beta T-lymphocyte receptor complex; alpha-beta TCR complex
Parent terms: is a T cell receptor complex
Aspect: cellular component
Evidence codes: IBA biological aspect of ancestor; IEA electronic annotation

Genes annotated directly (4):
- CD3E (CD3 epsilon subunit of T-cell receptor complex): part of, IEA; IBA
- CD247 (CD247 molecule): part of, IEA
- CD3G (CD3 gamma subunit of T-cell receptor complex): part of, IBA; IEA
- CD3D (CD3 delta subunit of T-cell receptor complex): part of, IBA; IEA
